1-phosphatidylinositol-4-phosphate 3-kinase activity (GO:0035005)
Danio rerio, FishEnrichr library GO Molecular Function 2018

Set type: genes annotated to a Gene Ontology molecular function

Genes (9):
- pik3c2a (phosphatidylinositol-4-phosphate 3-kinase, catalytic subunit type 2 alpha)
- pik3c2b (phosphatidylinositol-4-phosphate 3-kinase, catalytic subunit type 2 beta)
- pik3c2g (phosphatidylinositol-4-phosphate 3-kinase catalytic subunit type 2 gamma)
- pik3ca (phosphatidylinositol-4,5-bisphosphate 3-kinase, catalytic subunit alpha)
- pik3cb (phosphatidylinositol-4,5-bisphosphate 3-kinase, catalytic subunit beta)
- pik3cd (phosphatidylinositol-4,5-bisphosphate 3-kinase, catalytic subunit delta)
- pik3cg (phosphatidylinositol-4,5-bisphosphate 3-kinase, catalytic subunit gamma)
- si:rp71-17i16
- zgc:158659 (zgc:158659)
